Organism: Caenorhabditis elegans
Source: Alliance of Genome Resources disease annotations
Evidence codes: IEA electronic annotation

Associated genes (1):
- zfh-2 (Zinc Finger and Homeobox;Zinc finger homeobox protein 4;Zinc finger protein): marker via orthology, IEA based on ZFHX3 (Hsa)

Further genes annotated to more specific terms (1):
- tra-1 (Sex-determining transformer protein 1)

Disease: tubular adenocarcinoma
An adenocarcinoma that derives from epithelial cells originating in glandular tissue. The tumor has branched angular tubules embedded in a loose fibrous stroma.
Identifier: DOID:4929
Synonyms: tubular adenocarcinomas; tubular carcinoma; tubular carcinomas
Parent terms: is a adenocarcinoma
Child terms with annotated genes: gastric tubular adenocarcinoma (1)
